GO term: DNA (cytosine-5-)-methyltransferase activity, acting on CpG substrates
Species: Homo sapiens
Database: Gene Ontology annotations
Description: Catalysis of the reaction: S-adenosyl-L-methionine + CpG (in DNA) = S-adenosyl-L-homocysteine + 5-MeCpG (in DNA).
Identifier: GO:0051718
Parent terms: is a DNA (cytosine-5-)-methyltransferase activity
Aspect: molecular function
Evidence codes: IBA biological aspect of ancestor

Genes annotated directly (1):
- DNMT3B (DNA methyltransferase 3 beta): enables, IBA
